Organism: Caenorhabditis elegans
Source: WormEnrichr library Coexpression Predicted GO Biological Process 2018
Set type: genes predicted for the term from their co-expression with genes already linked to it

Genes (45):
hop-1 glp-1 rpn-9 metl-1 pgap-1 snpc-1.2 nasp-2 sun-1 C17G10.1 gld-3 cpb-3 ima-2 chin-1 icp-1 lin-54 skp-1 nos-1 abi-1 gpd-4 rad-51 wee-1.3 orc-5 mre-11 F56D2.2 asfl-1
ifet-1 zwl-1 dkc-1 gpd-1 tim-1 cdc-25.1 plk-1 pold-1 ima-1 marc-3 chk-1 F40F8.11 exo-3 him-17 msh-2 npp-10 ari-1.4 mcm-4 cku-70 nse-4

Gene set: snoRNA 3'-end processing (GO:0031126)
